Organism: Homo sapiens
Source: Harmonizome dataset PFOCR Pathway Figure Associations 2024
Set type: pathway
Association: protein-pathway associations extracted from figures in published literature
Measurement: association by literature curation

Genes (13):
BCL10, BLNK, BTK, CD19, CD22, CD72, CD81, GRB2, GSK3B, LYN, PLCG2, RASGRP3, SYK

Gene list: PMC2945950__F6
Triangulated graph Dt obtained from BCR pathway (Pathway Figure Optical Character Recognition, )
Study: PMC2945950
Link: https://pfocr.wikipathways.org/figures/PMC2945950__F6.html
